Curated Gene Ontology annotations of one organism
Evidence codes: ISS sequence or structural similarity

melanosome (cellular component, GO:0042470)
- TYR (Tyrosinase): located in, ISS

melanosome membrane (cellular component, GO:0033162)
- TYR: located in, ISS

mitochondrial inner membrane (cellular component, GO:0005743)
- mt-cyb (Cytochrome b): located in, ISS

melanin biosynthetic process from tyrosine (biological process, GO:0006583)
- TYR: involved in, ISS

copper ion binding (molecular function, GO:0005507)
- TYR: enables, ISS

tyrosinase activity (molecular function, GO:0004503)
- TYR: enables, ISS

Organism: Pelophylax nigromaculatus
